microRNA: mmu-miR-142-3p
Species: Mus musculus
Database: miRecords validated targets

Validated targets (4):
- Adcy9 (adenylate cyclase 9): PMID 19098714
- Bmal1 (basic helix-loop-helix ARNT like 1): PMID 21799909
- Il6 (interleukin 6): PMID 21474672
- Nr3c1 (nuclear receptor subfamily 3, group C, member 1): PMID 22128032
